Cell type: Immune cells, Lung
Species: Mus musculus
Database: singleCellBase
Papers: Single-cell connectomic analysis of adult mammalian lungs | Epithelial Vegfa Specifies a Distinct Endothelial Population in the Mouse Lung | Redundant and additive functions of the four Lef/Tcf transcription factors in lung epithelial progenitors
Tissue: Lung

Markers, PMID 31840053 (24):
Bank1, C1qb, Ccl17, Cd14, Cd3e, Cd3g, Cd68, Cd79a, Cd86, Cd8a, Ebf1, Gata3, Il18, Il1rl1, Jchain, Klrd1, Mrc1, Ms4a1, Naaa, Nkg7, Pf4, S100a8, S100a9, Tpsb2

Markers, PMID 32059772 (1):
- Ptprc (protein tyrosine phosphatase receptor type C)

Markers, PMID 32414917 (1):
- Ptprc (protein tyrosine phosphatase receptor type C)
